conn's syndrome
Homo sapiens, Harmonizome dataset DISEASES Text-mining Gene-Disease Association Evidence Scores

An adrenal admenoma characterized by over production of aldosterone. (Human Disease Ontology, DOID_12028)

Set type: disease
Association: gene-disease associations from automated text-mining of biomedical literature
Measurement: association by text-mining

Genes (92):
REN, CYP11B2, NR3C2, KCNJ5, POMC, CYP11B1, ATP2B3, ATP1A4, CACNA1D, NPPA, HSD3B1, ATP1A1, KCNK9, ACE, CYP21A2, HSD11B2, ZFP37, ASPH, MC2R, IRX2-DT, PRSS8, NDUFA8, HSD3B2, KCNK3, PSMG4,
SULT2A1, CYP2B6, MEN1, CYTL1, NAGS, NR5A1, ARHGAP9, DNAH8, CAMK1, NR4A2, AMY2A, HTR4, INS, AGTR1, ADM, PTH, HLA-DMA, SLC24A3, KCNK5, AGT, PRKAR1B, NR3C1, KCNK1, NR0B1, FDX1,
KNG1, KIN, PBK, CYP11A1, ALB, KLHL3, CAMK1D, CRIPTO, CLCNKB, ATP6AP2, TRHR, AVP, UNK, PDE9A, ARR3, STAR, KCNMA1, EDN1, TENM1, CYP17A1, GNRHR, INSR, CRH, UTS2, LRP1B,
CA1, CACNA1H, HAND2, CALM3, CALM2, KDM5C, SAMD11, CALM1, MGAM, KCNJ3, P4HTM, AGTR2, UTS2R, RNASEH2A, PIK3C2A, ALDOB, CYBA
